Organism: Mus musculus
Source: miEAA, SM2miR mature

microRNAs (14):
mmu-miR-574-3p, mmu-miR-291b-5p, mmu-miR-878-3p, mmu-miR-30c-1-3p, mmu-miR-450a-5p, mmu-miR-1a-3p, mmu-miR-429-3p, mmu-miR-466f-3p, mmu-miR-324-5p, mmu-miR-298-5p, mmu-miR-196b-5p, mmu-miR-374b-3p, mmu-miR-374b-5p, mmu-let-7b-3p

microRNA set: Ferulic acid
